microRNA set: BCCIP
Species: Homo sapiens
Database: miEAA, NPInter precursor

microRNAs (1):
- hsa-mir-30c-1
